Cerebral atrophy
Homo sapiens, DisGeNET, all sources

UMLS: C0235946
Class: Disease or Syndrome

Score 0.3 or more (4):
RARS1 PCYT2 SLC5A6 PIGU

Score 0.1 to 0.3 (320):
MAPT, GRN, SPTAN1, HTT, PSEN1, SEPSECS, TMEM106B, RARS2, C9orf72, TPP1, CLN3, GRID2, PCCA, PCK1, PPP2R2B, TGFB1, PLA2G6, DNM1L, WDR45, CHMP2B, SETBP1, PGAP1, CLPB, AARS1, ACY1,
ADAR, ADK, ADSL, AGA, APOE, ASPA, ATP6V1A, ATRX, KIF1A, AUH, BCS1L, CACNA1A, CACNA1B, CAD, ERCC8, CLTC, CTNS, CTSD, CYP27A1, DGUOK, DHFR, DNM1, DMPK, DYNC1I2, DNMT1,
DPYD, ATN1, EEF1A2, CLN8, EPRS1, ERCC6, FGF12, FGFR3, FH, FLI1, FUCA1, GABRB2, GABRG2, GBA1, GLB1, GLUL, GM2A, GNAO1, GRIK2, GRIN1, GRIN2D, HNMT, HNRNPA1, HNRNPA2B1, HRAS,
NDST1, ITPA, KCNA2, KCNB1, KCNQ2, LHX1, MAN2B1, MLLT1, MOCS1, MOCS2, MTR, MTRR, MVK, NAGA, NDUFA2, NDUFA9, NDUFS1, NDUFS2, NDUFV1, NDUFV2, NEUROD2, NFIX, NTRK2, PCCB, PDHA1,
SERPINI1, PIGC, PMM2, EXOSC9, PODXL, POLG, PPP3CA, PPT1, DNAJC3, PEX19, QARS1, CLIP1, SARS1, ATXN7, SCN1A, SCN3A, SCN8A, SCN9A, ST3GAL3, SLC1A2, SLC1A4, SLC2A1, STXBP1, HNF1B, TK2,
TYROBP, UCHL1, SLC35A2, VCP, EZR, WFS1, YWHAG, MOGS, EPM2A, AIMP2, TUSC3, NUP214, AP3B2, USP9X, NAA10, LAGE3, PRSS12, CNTNAP1, CRADD, FADD, SUCLG1, SUCLA2, SYNGAP1, SYNJ1, AP3D1,
AIFM1, CTDP1, SLC33A1, AIMP1, COG1, MED23, PIGL, TECR, MPDU1, ZNF592, DNAJC6, TECPR2, FARSB, HUWE1, PQBP1, BCAP31, ATP6AP2, ALG3, GPHN, WARS2, RNASEH2A, STAMBP, FARS2, YME1L1, PLK4,
KIF1C, KDM5B, MAN1B1, TREX1, PUF60, CNKSR2, TRAK1, DHX30, RAB3GAP1, TNIK, EMC1, POGZ, MAPK8IP3, KANK1, WASHC4, SZT2, ADNP, SLC39A14, PIGN, FRRS1L, COG4, RTTN, SAMHD1, PARS2, NECAP1,
WIPI2, TCTN3, FBXL4, SLC17A5, BSCL2, CYFIP2, HTRA2, PCLO, DCPS, OSTM1, DSE, SLC45A1, TPRKB, EXOSC3, CRBN, RSRC1, MBTPS2, ACTL6B, UFM1, PIGT, TRAPPC2L, RAB23, WWOX, ATP8A2, NANS,
TREM2, RNF216, TRIT1, GDAP2, CC2D1A, PIGG, NSUN2, TTC19, ADPRS, CLN6, DARS2, LINS1, VPS53, ACER3, OSGEP, NAXD, NGLY1, TDP1, ZC4H2, SMG9, ALG1, TWNK, FMN2, CCDC47, COQ9,
FERRY3, GJC2, TBC1D24, SLC12A5, KIDINS220, COG6, HECW2, HACE1, TRMT5, GBA2, TRAPPC11, ZNF335, IFIH1, IRF2BPL, ARV1, MBOAT7, CARS2, RNASEH2B, ROGDI, COLGALT1, SLC25A22, FBXO31, ALG13, UBA5, ZC3H14,
DHDDS, EDC3, COL18A1, LMAN2L, MED25, PUS3, TRAPPC9, RNASEH2C, TRAF7, NKX6-2, WDR73, SERAC1, REPS1, TUBGCP6, LYRM7, COG7, TIMM50, MARS2, TBCK, TP53RK, NACC1, ADAT3, TOE1, NUS1, METTL23,
WDR81, NDUFA11, NAXE, TANGO2, NADK2, B3GLCT, B3GALNT2, KCTD7, AFG2A, IBA57, HEPACAM, MFSD8, SLC13A5, SUMF1, HCN1, NHLRC2, KIF7, NHLRC1, ALG11, EMC1-AS1

Score below 0.1, mostly text-mined (130):
- BDNF (brain derived neurotrophic factor)
- CSF2 (colony stimulating factor 2)
- LAMC2 (laminin subunit gamma 2)
- NEFL (neurofilament light chain)
- TARDBP (TAR DNA binding protein)
- CLU (clusterin)
- HLA-DRB1 (major histocompatibility complex, class II, DR beta 1)
- IGFBP2 (insulin like growth factor binding protein 2)
- PLP1 (proteolipid protein 1)
- BIN1 (bridging integrator 1)
- CLN5 (CLN5 lysosomal BMP synthase)
- FMR1 (fragile X messenger ribonucleoprotein 1)
- IFNB1 (interferon beta 1)
- IL6 (interleukin 6)
- NRGN (neurogranin)
- P4HB (prolyl 4-hydroxylase subunit beta)
- PTHLH (parathyroid hormone like hormone)
- SNCA (synuclein alpha)
- SORL1 (sortilin related receptor 1)
- TNF (tumor necrosis factor)
- AGPS (alkylglycerone phosphate synthase)
- LGI1 (leucine rich glioma inactivated 1)
- AKR1A1 (aldo-keto reductase family 1 member A1)
- PRDX5 (peroxiredoxin 5)
- PDXP (pyridoxal phosphatase)
- RBM45 (RNA binding motif protein 45)
- ADH1B (alcohol dehydrogenase 1B (class I), beta polypeptide)
- ALB (albumin)
- ALDH2 (aldehyde dehydrogenase 2 family member)
- ANK3 (ankyrin 3)
- APP (amyloid beta precursor protein)
- AVP (arginine vasopressin)
- CEACAM1 (CEA cell adhesion molecule 1)
- TSPO (translocator protein)
- CD14 (CD14 molecule)
- CD33 (CD33 molecule)
- CDK5 (cyclin dependent kinase 5)
- CDKN2A (cyclin dependent kinase inhibitor 2A)
- CCR5 (C-C motif chemokine receptor 5)
- CRP (C-reactive protein)
- CRYGD (crystallin gamma D)
- CTSB (cathepsin B)
- ACE (angiotensin I converting enzyme)
- DMD (dystrophin)
- DPYS (dihydropyrimidinase)
- DRD2 (dopamine receptor D2)
- ENO2 (enolase 2)
- FBLN1 (fibulin 1)
- FGF1 (fibroblast growth factor 1)
- FGF2 (fibroblast growth factor 2)
- FGG (fibrinogen gamma chain)
- FYN (FYN proto-oncogene, Src family tyrosine kinase)
- GGT1 (gamma-glutamyltransferase 1)
- GLUD2 (glutamate dehydrogenase 2)
- GPT (glutamic--pyruvic transaminase)
- GSTP1 (glutathione S-transferase pi 1)
- HFE (homeostatic iron regulator)
- HSPA5 (heat shock protein family A (Hsp70) member 5)
- IFNA1 (interferon alpha 1)
- IFNA13 (interferon alpha 13)
- IFNG (interferon gamma)
- CXCL8 (C-X-C motif chemokine ligand 8)
- LBR (lamin B receptor)
- LTA (lymphotoxin alpha)
- MECP2 (methyl-CpG binding protein 2)
- ATXN3 (ataxin 3)
- MPO (myeloperoxidase)
- MTR (5-methyltetrahydrofolate-homocysteine methyltransferase)
- NUCLEOLIN (nucleolin multifunctional protein)
- PLXNA2 (plexin A2)
- PRSS3 (serine protease 3)
- PVR (PVR cell adhesion molecule)
- RAG1 (recombination activating 1)
- BRD2 (bromodomain containing 2)
- ATXN1 (ataxin 1)
- SCN2A (sodium voltage-gated channel alpha subunit 2)
- CCL2 (C-C motif chemokine ligand 2)
- CXCL12 (C-X-C motif chemokine ligand 12)
- SNAP25 (synaptosome associated protein 25)
- CDKL5 (cyclin dependent kinase like 5)
- SYP (synaptophysin)
- TBP (TATA-box binding protein)
- TIMP4 (TIMP metallopeptidase inhibitor 4)
- TLR2 (toll like receptor 2)
- TLR3 (toll like receptor 3)
- TTR (transthyretin)
- VEGFA (vascular endothelial growth factor A)
- VIP (vasoactive intestinal peptide)
- BEST1 (bestrophin 1)
- XPA (XPA, DNA damage recognition and repair factor)
- FGF23 (fibroblast growth factor 23)
- PICALM (phosphatidylinositol binding clathrin assembly protein)
- HDAC3 (histone deacetylase 3)
- CD163 (CD163 molecule)
- KL (klotho)
- ADIPOQ (adiponectin, C1Q and collagen domain containing)
- MED20 (mediator complex subunit 20)
- ABCC9 (ATP binding cassette subfamily C member 9)
- KCNMB2 (potassium calcium-activated channel subfamily M regulatory beta subunit 2)
- ABCA8 (ATP binding cassette subfamily A member 8)
- SPON1 (spondin 1)
- CXCL13 (C-X-C motif chemokine ligand 13)
- TNFSF13B (TNF superfamily member 13b)
- NINL (ninein like)
- SYNM (synemin)
- ATP13A2 (ATPase cation transporting 13A2)
- CD2AP (CD2 associated protein)
- GCA (grancalcin)
- TPSG1 (tryptase gamma 1)
- PTPN23 (protein tyrosine phosphatase non-receptor type 23)
- COQ2 (coenzyme Q2, polyprenyltransferase)
- HPGDS (hematopoietic prostaglandin D synthase)
- PADI1 (peptidyl arginine deiminase 1)
- DNMT3L (DNA methyltransferase 3 like)
- PIK3R4 (phosphoinositide-3-kinase regulatory subunit 4)
- MEG3 (maternally expressed 3)
- PDIA2 (protein disulfide isomerase family A member 2)
- FTO (FTO alpha-ketoglutarate dependent dioxygenase)
- NARS2 (asparaginyl-tRNA synthetase 2, mitochondrial)
- NANP (N-acetylneuraminic acid phosphatase)
- ARX (aristaless related homeobox)
- TGM6 (transglutaminase 6)
- MCIDAS (multiciliate differentiation and DNA synthesis associated cell cycle protein)
- MIR126 (microRNA 126)
- MIR424 (microRNA 424)
- MIR494 (microRNA 494)
- GGTLC5P (gamma-glutamyltransferase light chain 5 pseudogene)
- GGTLC3 (gamma-glutamyltransferase light chain family member 3)
- GGT2P (gamma-glutamyltransferase 2, pseudogene)
- GGTLC4P (gamma-glutamyltransferase light chain 4 pseudogene)
